Organism: Homo sapiens
Source: Gene Ontology annotations
Aspect: biological process
Evidence codes: IBA biological aspect of ancestor; IDA direct assay; IEA electronic annotation; IMP mutant phenotype

Genes annotated directly (4):
- METTL16 (methyltransferase 16, RNA N6-adenosine): acts upstream of, IDA PMID:28525753; IDA PMID:30197297
- MAT1A (methionine adenosyltransferase 1A): involved in, IMP PMID:10677294; IDA PMID:25075345; IEA; IBA
- MAT2A (methionine adenosyltransferase 2A): involved in, IDA PMID:10644686; IDA PMID:25075345; IMP PMID:25900080; IEA; 1 more
- MAT2B (methionine adenosyltransferase 2 non-catalytic beta subunit): involved in, IDA PMID:10644686; IDA PMID:25075345; IBA; IEA

Complexes and other annotated entities (2):
- Methionine adenosyltransferase complex variant 1: involved in, IDA PMID:25075345
- S-adenosylmethionine synthase, MAT2A-MAT2B variant: involved in, IDA PMID:25075345

GO term: S-adenosylmethionine biosynthetic process
The chemical reactions and pathways resulting in the formation of S-adenosylmethionine, S-(5'-adenosyl)-L-methionine, an important intermediate in one-carbon metabolism.
Identifier: GO:0006556
Synonyms: S-adenosyl methionine biosynthesis; S-adenosyl methionine biosynthetic process; S-adenosylmethionine anabolism; S-adenosylmethionine biosynthesis; S-adenosylmethionine formation; S-adenosylmethionine synthesis
Parent terms: is a sulfur compound biosynthetic process; is a S-adenosylmethionine metabolic process
